negative regulation of signaling
Sus scrofa, Gene Ontology annotations

Any process that stops, prevents, or reduces the frequency, rate or extent of a signaling process.

Identifier: GO:0023057
Parent terms: is a regulation of signaling; is a negative regulation of biological process
Regulates: negatively regulates signaling
Child terms with annotated genes: negative regulation of receptor recycling (4); negative regulation of signal transduction (806); negative regulation of hormone secretion (27); negative regulation of synaptic transmission (9); negative regulation of Wnt protein secretion (1)
Aspect: biological process
Further genes annotated only to more specific terms: 839
Evidence codes: IEA electronic annotation

Genes annotated directly (3):
- INHA (inhibin subunit alpha): involved in, IEA
- PTEN (phosphatase and tensin homolog): involved in, IEA
- PPP3CB (protein phosphatase 3 catalytic subunit beta): involved in, IEA
